Organism: Homo sapiens
Source: HGNC gene groups

Members (3):
- PUM1 (pumilio RNA binding family member 1)
- PUM2 (pumilio RNA binding family member 2)
- PUM3 (pumilio RNA binding family member 3)

Gene group: Pumilio homology domain containing (PUM)
References: PMID:10662662.
Identifier: HGNC group 1494
Parent terms: subgroup of Armadillo like helical domain containing (ARMH)
